Organism: Homo sapiens
Source: ChEA3 tissue library, circulatory
Content: genes co-expressed with the factor in samples of this tissue

Co-expressed genes (300):
SLC2A4, TACC2, PPARGC1B, PAIP2B, TSPOAP1, PLIN5, GTF2IRD2, PRELID1P2, RP11-93H12.3, CDIN1, MYH14, L3MBTL4, CACNB2, ASB15, MLIP, TESC, NDRG2, FSD2, KLF15, RPL3L, FBXO40, PIK3R1, ASB18, STOX2, RBM20,
RP11-50O21.1, C14orf180, HMGN1P16, NCAM1, ITGA9, OR6U2P, RP11-478B11.2, SLC19A2, ADHFE1, MTUS2, PPP1R9A, PDZD2, HOGA1, TXLNB, PTP4A3, ADCY5, HRC, RP11-203L2.3, ADPRHL1, LRRC2, ART3, KCNH2, OR6C64P, FN3K, RP11-666A20.3,
PIP5K1B, RP11-693N9.1, B4GALNT3, DHRS7C, KLHL24, MYOM2, RORC, ZC3H6, MYOM1, CPT1B, RBM24, AKAP19, CKM, MYH7B, SPHKAP, CCDC141, SORBS1, WNK2, GPR17, RETREG1, GPAT3, TNNI3K, GNG7, RP11-1081M5.3, CKMT2,
TNNI3, TCAP, MYL3, RP11-96A1.4, ASB10, TBX20, HFM1, TMOD1, OBSCN, ASB11, CH17-472G23.4, TNNT2, RP11-748L13.2, RNF207, C10orf71, RP11-56H7.2, RP11-83M16.4, LARP4P, DIPK1C, RPL7P3, LRRC10, TNNC1, RRAGD, KBTBD12, PACRG,
CAV3, RPL21P47, HHATL, DUSP26, PRSS45P, PPM1K, RP11-30P21.2, GULOP, LMOD2, RPL5P14, FABP3, ALDH6A1, KBTBD13, VIPR2, SLC7A8, ZNF91, RP11-597M17.2, ST8SIA5, FGF12, HSPB3, RMND5A, RP11-65E10.1, DSCAML1, TPO, TUBB4BP5,
SLC25A4, PKP2, SLC8A1, FILIP1, TRMT9B, QRFPR, PNPLA7, MAN1A2P1, COX6A2, MEF2A, CTB-50L17.14, PRSS50, PGAM2, LRRN1, SLC4A3, MYOZ2, FPGT-TNNI3K, PRSS42P, RP11-812D23.1, RP4-597J3.1, GFRA1, ARHGAP10, SPTB, TPST2P1, AMY2B,
PPM1L, ATP1A2, SLC26A9, USP2, LARP7P4, TATDN2P3, HMGCS2, VXN, LRRC14B, ZNF844, PRELP, PRODH, TATDN2P1, AASS, NMRK2, ZNF493, UBE2V1P7, UBAP1L, RD3L, KCNJ5, CFAP61, AC009313.2, ACOT11, TMEM116, MYH7,
KIF1A, CBX7, ECM1P2, NR4A3, TNRC6B, MYZAP, RP11-618N24.1, PLCXD3, MROH5, SLC16A12, SLC27A6, RP11-310K10.1, NDUFS5P4, AKAP13, PER1, MYBPC3, ACE2, CTNNA3, ARHGAP26, RP11-415I12.2, NR4A1, HAND1, ADSS1, ATP1B2, DUXAP5,
EPHX2, CYP2J2, PLEKHA5, CTD-2183H9.7, CD300LG, DPY19L1P1, DPY19L2, CYP4A27P, KLHL38, MCF2L, GTF2IRD2B, ZNF383, LDB3, SLC2A3P2, WDR31, PDE7A, FAM221A, ZNF382, SORBS2, CASZ1, ZBTB16, SRL, C10orf62, ABHD18, TRIM73,
F8, NCOA1, ZNF540, NHLRC2, LARGE1, KCNQ1, LRRC39, PRSS44P, RBFOX1, RP11-507J18.1, MITF, GPX3, RP1-302D9.5, SRGAP3, RP11-74D3.2, ADCY1, RP1-206D15.5, SLC5A1, DES, MYL2, SIK1, ZFAND4, CRYM, COQ8A, PABPC1P12,
TRDN, ZNF891, RP11-101K23.1, CBLB, DRC8, BUD31P1, RPS6KA5, PARM1, TRPM7, DMD, KIAA1217, FGF18, GALNT17, SYCP3, RP11-111M22.2, RP11-648L3.1, SAG, AF121897.4, MPPED2, SMIM5, CSNK1A1P1, MROH7-TTC4, SEC14L5, UNC45B, ZNF345,
DAPK2, MCF2L2, TNRC6C, PFKFB2, SGIP1, ACVR2B, DMAC2L, TCF23, DBT, FITM2, CASQ2, ANO5, ZNF483, GABPB2, TRIM63, CPEB4, USP13, GTF2IP12, PRKAA2, MTND4LP17, CECR2, ZNF713, PTCHD1, ABRA, GPD1L

Transcription factor: HIF3A (hypoxia inducible factor 3 subunit alpha)
